Organism: Xenopus tropicalis
Source: Gene Ontology annotations
Aspect: biological process
Evidence codes: IBA biological aspect of ancestor

Genes annotated directly (2):
- cd36 (CD36 molecule (CD36 blood group)): involved in, IBA
- cd36l (CD36 molecule (thrombospondin receptor)-like): involved in, IBA

GO term: amyloid-beta clearance by cellular catabolic process
The process in which amyloid-beta is removed from extracellular brain regions by cell surface receptor-mediated endocytosis, followed by intracellular degradation.
Identifier: GO:0150094
Parent terms: is a catabolic process; is a amyloid-beta metabolic process; is a amyloid-beta clearance
